# ribosomal-protein-s6-kinases

Organism: Homo sapiens
Source: Harmonizome dataset Phosphosite Textmining Biological Term Annotations
Set type: biological term
Association: protein-biological term associations by occurrence of biological term in abstracts of publications describing phosphosite on protein
Measurement: association by text-mining

Genes (162):
PRKAA1, SGK1, AKT2, PFKFB2, SOS1, MARCKS, EEF2K, RRN3, HTR2A, FOXO1, FGF2, CAD, BAD, FOXO3, ATXN1, NR4A1, GAB2, SMAD5, APAF1, RPTOR, RAP1GAP, SLC9A1, NR1I2, TP53, EIF2AK2,
MAPK8, SMAD1, L1CAM, AKT1, RB1, ELK1, NCBP1, CARHSP1, BSN, H2AC4, SRF, VIM, FLT3, RELA, OSTF1, PRKCZ, IRS1, CIC, AKT1S1, MAP2K1, RPS6KA3, CASP8, EIF4E, MAPK14, UBTF,
LRP1, MITF, ATF4, HMGN1, KRT17, PPP1R9A, HRAS, MAPK1, RPS6KA4, EIF4EBP1, EPOR, KCND3, PLD1, URI1, TP63, STAT3, RPS6KB2, RPS6KA5, CHUK, CDKN1B, GRIN1, POLDIP3, TNNI3, PPARGC1A, TIAM1,
H2BC3, TBC1D1, H3C1, STAT5A, CDK1, KCNK9, BACH2, GLI1, TSC1, DEPTOR, RBL2, RICTOR, H3-3A, ACACA, PGR, MEF2A, IKBKB, PRKCD, CREM, MAPK7, EIF2B5, CEBPB, GSK3B, TH, HSPB1,
MAPT, EIF2S1, RPS6, PLN, RANBP3, ETV1, VASP, SLC9A3, ESR1, STAT1, FBXW8, PPP1R12A, CCT2, NFKBIA, PRKCA, PDPK1, MYBPC3, FOS, EIF4B, JUN, MAPK3, MAP3K5, EEF2, RPS6KA1, KCNK3,
CREB1, NTRK2, DLC1, ATF1, DAPK1, METTL1, TSC2, STK11, CDK7, YBX1, NDRG1, NFATC4, MTOR, MDM2, RPS6KA2, GSK3A, EIF4G1, SRC, RPS6KA6, MXD1, WNK1, FLNA, H3-3B, PRKCE, PLA2G4A,
GATA4, H2AC13, CAMK2A, MAP3K7, PDCD4, RARA, EZR, LEPR, NOS1, RPS6KB1, BCKDHA, DDR1
